aminodeoxychorismate synthase activity
Pseudomonas aeruginosa PAO1, Gene Ontology annotations

Catalysis of the reaction: L-glutamine + chorismate = 4-amino-4-deoxychorismate + L-glutamate. It is composed of two enzymatic activities (which may be present on one or two polypeptides); the first is a glutaminase which yields ammonia from glutamine, releasing glutamate. The ammonia is used by the second activity which catalyzes the amination of chorismate to form 4-amino-4-deoxychorismate.

Identifier: GO:0046820
Synonyms: 4-amino-4-deoxychorismate synthase activity
Parent terms: is a transaminase activity
Aspect: molecular function
Evidence codes: IBA biological aspect of ancestor; IEA electronic annotation; ISS sequence or structural similarity

Genes annotated directly (3):
- pabB (para-aminobenzoate synthase component I): enables, IEA; IBA
- thrH (phosphoserine phosphatase): enables, ISS PMID:2251281
- trpG (anthranilate synthase component II): enables, IBA
